Organism: Mus musculus
Source: miEAA, GO Annotations indirect mature

microRNAs (36):
- mmu-miR-10a-5p
- mmu-miR-10b-5p
- mmu-miR-1194
- mmu-miR-1195
- mmu-miR-1199-5p
- mmu-miR-124-3p
- mmu-miR-1249-3p
- mmu-miR-125a-5p
- mmu-miR-132-3p
- mmu-miR-134-5p
- mmu-miR-144-3p
- mmu-miR-146a-3p
- mmu-miR-146a-5p
- mmu-miR-155-5p
- mmu-miR-212-3p
- mmu-miR-24-3p
- mmu-miR-298-5p
- mmu-miR-3075-5p
- mmu-miR-3079-5p
- mmu-miR-3082-5p
- mmu-miR-3089-5p
- mmu-miR-3106-5p
- mmu-miR-339-5p
- mmu-miR-3471
- mmu-miR-377-3p
- mmu-miR-466h-3p
- mmu-miR-466m-3p
- mmu-miR-466n-3p
- mmu-miR-466o-3p
- mmu-miR-466q
- mmu-miR-5135
- mmu-miR-546
- mmu-miR-665-3p
- mmu-miR-706
- mmu-miR-709
- mmu-miR-876-5p

microRNA set: tumor necrosis factor receptor superfamily binding (GO:0032813)
